GO term: adenylate cyclase-inhibiting adrenergic receptor signaling pathway
Species: Danio rerio
Database: Gene Ontology annotations
Description: An adenylate cyclase-inhibiting G protein-coupled receptor signaling pathway initiated by a ligand binding to an adrenergic receptor, and ending with the regulation of a downstream cellular process.
Identifier: GO:0071881
Synonyms: adrenergic receptor, adenylate cyclase inhibiting pathway; adrenergic receptor, adenylyl cyclase inhibiting pathway
Parent terms: is a adenylate cyclase-inhibiting G protein-coupled receptor signaling pathway; is a adrenergic receptor signaling pathway
Aspect: biological process
Evidence codes: IBA biological aspect of ancestor; IDA direct assay; IEA electronic annotation

Genes annotated directly (4):
- adra2db (adrenergic, alpha-2D-, receptor b): involved in, IDA PMID:11112429; IBA; IEA
- adra2da (adrenergic, alpha-2D-, receptor a): involved in, IDA PMID:15655522; IBA; IEA
- adra2a (adrenoceptor alpha 2A): involved in, IDA PMID:15655522; IBA; IEA
- adra2c (adrenoceptor alpha 2C): involved in, IDA PMID:15655522; IBA; IEA

Genes annotated directly: involved in, IEA (26):
drd7, drd5a, htr1fa, htr5aa, htr7b, htr7a, adra1ba, adrb2b, htr4, drd4a, drd5b, htr1aa, drd2l, drd1a, htr7d, adrb3a, adra1d, drd6b, htr1fb, adra1ab, si:dkey-247m21.3, drd4-rs, adrb3b, adra1aa, drd3,
htr7c
